Human rhinovirus QCE VP3
Homo sapiens, Enrichr library Virus-Host PPI P-HIPSTer 2020

Set type: human proteins that interact, or are predicted to interact, with a virus or viral protein
Resource: http://phipster.org/

Genes (18):
BRCA1, CD55, CFHR2, CFHR4, CSMD2, CSNK2A1, EP300, FBLN7, FLNA, FN1, GRB2, ICAM1, NPM1, SRC, SRPX, STAT1, STAT3, VCAM1
